protein-cofactor linkage
Homo sapiens, Harmonizome dataset GO Biological Process Annotations 2015

The covalent attachment of a cofactor to a protein. (Gene Ontology, GO_0018065)

Link: http://amigo.geneontology.org/amigo/term/GO:0018065
Set type: biological process

Genes (9):
- NNAT (neuronatin)
- LIPT2 (lipoyl(octanoyl) transferase 2)
- NDUFAB1 (NADH:ubiquinone oxidoreductase subunit AB1)
- GAD1 (glutamate decarboxylase 1)
- SDHAF2 (succinate dehydrogenase complex assembly factor 2)
- LIAS (lipoic acid synthetase)
- CTH (cystathionine gamma-lyase)
- LIPT1 (lipoyltransferase 1)
- HMBS (hydroxymethylbilane synthase)
